Organism: Canis lupus familiaris
Source: Gene Ontology annotations
Aspect: molecular function
Evidence codes: IBA biological aspect of ancestor; IEA electronic annotation; ISS sequence or structural similarity

Genes annotated directly (1):
- VHL (von Hippel-Lindau tumor suppressor): enables, IBA; ISS

Genes annotated directly: enables, IBA (36):
- ASB1 (ankyrin repeat and SOCS box containing 1)
- ASB16 (ankyrin repeat and SOCS box containing 16)
- CRBN (cereblon)
- ENC1 (ectodermal-neural cortex 1)
- FBXL12 (F-box and leucine rich repeat protein 12)
- FBXL17 (F-box and leucine rich repeat protein 17)
- FBXL19 (F-box and leucine rich repeat protein 19)
- FBXL20 (F-box and leucine rich repeat protein 20)
- FBXL22 (F-box and leucine rich repeat protein 22)
- FBXL3 (F-box and leucine rich repeat protein 3)
- FBXL8 (F-box and leucine rich repeat protein 8)
- FBXO10 (F-box protein 10)
- FBXO48 (F-box protein 48)
- FBXW4 (F-box and WD repeat domain containing 4)
- KBTBD12 (kelch repeat and BTB domain containing 12)
- KBTBD6 (kelch repeat and BTB domain containing 6)
- KBTBD8 (kelch repeat and BTB domain containing 8)
- KLHL10 (kelch like family member 10)
- KLHL11 (kelch like family member 11)
- KLHL17 (kelch like family member 17)
- KLHL18 (kelch like family member 18)
- KLHL21 (kelch like family member 21)
- KLHL24 (kelch like family member 24)
- KLHL25 (kelch like family member 25)
- KLHL29 (kelch like family member 29)
- KLHL30 (kelch like family member 30)
- KLHL32 (kelch like family member 32)
- KLHL35 (kelch like family member 35)
- KLHL36 (kelch like family member 36)
- KLHL38 (kelch like family member 38)
- KLHL4 (kelch like family member 4)
- KLHL40 (kelch like family member 40)
- KLHL41 (kelch like family member 41)
- KLHL7 (kelch like family member 7)
- KLHL8 (kelch like family member 8)
- PRAME (PRAME nuclear receptor transcriptional regulator)

Genes annotated directly: enables, IEA (37):
- ANKRD9 (ankyrin repeat domain 9)
- SPSB1 (splA/ryanodine receptor domain and SOCS box containing 1)
- PAQR3 (progestin and adipoQ receptor family member 3)
- PEF1 (penta-EF-hand domain containing 1)
- FBXO28 (F-box protein 28)
- FBXO44 (F-box protein 44)
- TRIM55 (tripartite motif containing 55)
- CCNF (cyclin F)
- FEM1B (fem-1 homolog B)
- CDC20 (cell division cycle 20)
- FBXW7 (F-box and WD repeat domain containing 7)
- KLHDC1 (kelch domain containing 1)
- SKP1 (S-phase kinase associated protein 1)
- AXIN1 (axin 1)
- FBXO4 (F-box protein 4)
- FBXL4 (F-box and leucine rich repeat protein 4)
- KCTD17 (potassium channel tetramerization domain containing 17)
- UBR4 (ubiquitin protein ligase E3 component n-recognin 4)
- KCTD13 (potassium channel tetramerization domain containing 13)
- FBXO32 (F-box protein 32)
- FBXO3 (F-box protein 3)
- DCAF13 (DDB1 and CUL4 associated factor 13)
- FBXW8 (F-box and WD repeat domain containing 8)
- ASB7 (ankyrin repeat and SOCS box containing 7)
- KCTD10 (potassium channel tetramerization domain containing 10)
- FBXO46 (F-box protein 46)
- KLHDC10 (kelch domain containing 10)
- HERPUD1 (homocysteine inducible ER protein with ubiquitin like domain 1)
- KLHDC2 (kelch domain containing 2)
- FBXO7 (F-box protein 7)
- ASB9 (ankyrin repeat and SOCS box containing 9)
- SKP2 (S-phase kinase associated protein 2)
- DCAF12 (DDB1 and CUL4 associated factor 12)
- SMAD7 (SMAD family member 7)
- SMAD6 (SMAD family member 6)
- TRPC4AP (transient receptor potential cation channel subfamily C member 4 associated protein)
- SOCS7 (suppressor of cytokine signaling 7)

Genes annotated directly: enables, IBA; IEA (23):
- AMBRA1 (autophagy and beclin 1 regulator 1)
- APPBP2 (amyloid beta precursor protein binding protein 2)
- ARRDC1 (arrestin domain containing 1)
- ARRDC4 (arrestin domain containing 4)
- CDK5RAP3 (CDK5 regulatory subunit associated protein 3)
- DET1 (DET1 partner of COP1 E3 ubiquitin ligase)
- FBXL2 (F-box and leucine rich repeat protein 2)
- FBXO11 (F-box protein 11)
- FBXO38 (F-box protein 38)
- FBXO42 (F-box protein 42)
- FBXO45 (F-box protein 45)
- FEM1A (fem-1 homolog A)
- FEM1C (fem-1 homolog C)
- KBTBD2 (kelch repeat and BTB domain containing 2)
- KEAP1 (kelch like ECH associated protein 1)
- KLHL15 (kelch like family member 15)
- KLHL2 (kelch like family member 2)
- KLHL22 (kelch like family member 22)
- KLHL6 (kelch like family member 6)
- RAB40B (RAB40B, member RAS oncogene family)
- SPSB2 (splA/ryanodine receptor domain and SOCS box containing 2)
- SPSB3 (splA/ryanodine receptor domain and SOCS box containing 3)
- SPSB4 (splA/ryanodine receptor domain and SOCS box containing 4)

GO term: ubiquitin-like ligase-substrate adaptor activity
The binding activity of a molecule that brings together a ubiquitin-like ligase (including ubiquitin ligase and UFM1 ligase) and its substrate. Usually mediated by F-box BTB/POZ domain proteins.
Identifier: GO:1990756
Synonyms: protein binding, bridging involved in substrate recognition for ubiquitination; ubiquitin ligase substrate adaptor
Parent terms: is a enzyme-substrate adaptor activity
